# Synaptotagmin like tandem C2 proteins

Organism: Homo sapiens
Source: HGNC gene groups

This family contains proteins with tandem C-terminal cytoplasmic C2 domains that are similar to those found in synaptotagmins, but the N-terminal parts of the proteins differ from the synaptotagmin family.

Members (10):
DOC2A, DOC2B, DOC2GP, RPH3A, SYTL1, SYTL2, SYTL3, SYTL4, SYTL5, TC2N

Identifier: HGNC group 822
Parent terms: subgroup of C2 domain containing
